Simian virus 5 (isolate human/LN): curated Gene Ontology annotations
Source: UniProt-GOA
Evidence codes: ISS sequence or structural similarity

exo-alpha-sialidase activity (molecular function, GO:0004308)
- HN (Hemagglutinin-neuraminidase): enables, ISS
